Fluid intelligence test pt2 4946
Homo sapiens, Enrichr library UK Biobank GWAS v1

Set type: genes mapped to variants associated with a trait
Resource: https://www.ukbiobank.ac.uk/tag/gwas/

Genes (173):
AADACL2, ABCC4, ABLIM1, APBB2, ARAF, ARB2A, ARHGAP32, ATP1A1, BACH2, BCKDHB, BUB3, C11orf87, C6orf118, C8orf88, C9orf72, CADPS2, CALN1, CCDC68, CHODL, CHSY3, CIMIP5, CLPTM1L, COL11A1, CPB2, CTNND2,
CWF19L2, DCAF8L2, DCDC2B, DDHD1, DIAPH2, DIS3, DLGAP1, DMRT1, DNAAF4, DNAJC19, DPP10, DPP6, DSC3, EDIL3, EFCAB12, EHBP1, EPCIP-AS1, EQTN, ERO1A, EXOC2, FAM133A, FANCL, FASTKD2, FBLN2, FBP1,
FGR, FOXG1, FTMT, GABRA2, GALNT13, GLI3, GLUD2, GPATCH2, GPD1L, GPR26, HAS2, HS3ST1, IFT122, IGF1R, IRX1, KAZN, KCND2, KCNIP4, KCNJ6, KCNQ2, KHDRBS3, KIAA0586, KIF2B, KL, KLF6,
KLHL1, KLHL29, LAMC2, LIN28A, LINC01098, LINC02914, LMO4, LRATD1, LRFN2, MAGEB18, MAGI1, MARCHF1, MED30, MGMT, MICU3, MMGT1, MSH3, MTURN, MYO3B, NAF1, NCAM1, NFATC2, NGF, NUP205, NYAP2,
OASL, OFCC1, ONECUT1, OPCML, OTX2, PADI2, PAX2, PDE3A, PDE3B, PDZRN3, PIEZO1, PLA2G12B, PLA2R1, POU2AF2, PRKD1, PRKX, PRLHR, PTPRD, PTPRM, RAB6C, RCHY1, RDX, RFPL4B, RGS9, RIPPLY3,
RRAS2, RREB1, RTL6, RTN3, RTTN, SALL1, SCAF4, SCGB1D4, SCN2A, SEMA6D, SEZ6L, SHISA6, SLC14A2, SLC1A4, SLC35B3, SOD2, SPANXN1, SPATA2, ST13, STAC, STIL, SUB1, SUGT1, TBX20, TENM1,
TENM2, TENM3, TEX29, TFAP2E, TFEC, TMEM132B, TMEM158, TMEM64, TRIML1, TRIQK, TRPM2, TSHZ2, UBALD2, UBR1, UNC5A, USP12, USP24, USP25, UTP4, VAT1L, VDAC1, WDR59, ZCWPW2
